Disease: chronic rhinitis
Species: Rattus norvegicus
Database: Rat Genome Database disease ontology annotations
Description: A rhinitis which is persistent and long-lasting. It may occur with diseases such as syphilis, tuberculosis, rhinoscleroma, rhinosporidiosis, leishmaniasis, blastomycosis, histoplasmosis, and leprosy, all of which are characterized by the formation of inflamed lesions (granulomas) and the destruction of soft tissue, cartilage, and bone. Chronic rhinitis causes nasal obstruction, pus-filled discharge from the nose, and frequent bleeding.
Identifier: DOID:8252
Parent terms: is a rhinitis
Evidence codes: ISO sequence orthology

Genes annotated directly (3):
- Edn1 (endothelin 1): ISO PMID:8845175
- Ghsr (growth hormone secretagogue receptor): ISO from ClinVar PMID:14715843
- Tnfrsf13b (TNF receptor superfamily member 13B): ISO from ClinVar PMID:16007086
